Phenotype: egg laying variant
Species: Caenorhabditis elegans
Database: WormBase phenotype annotations
Description: Animals exhibit variations in the stage of eggs laid, egg laying cycle, number of eggs or egg laying in response to stimuli compared to control.
Identifier: WBPhenotype:0000640
Parent terms: is a organism behavior variant
Child terms with annotated genes: hyperactive egg laying (38); egg laying defective (321); egg laying irregular (11); dead eggs laid (95); unfertilized oocytes laid (39); egg laying response to food variant (8); egg laying response to drug variant (89); fewer eggs laid (40)
Further genes annotated only to more specific terms: 415

Genes whose perturbation gives this phenotype (414):
- 21ur-15508: (allele) WB:WBVar00241194
- 21ur-5298: (allele) WBPaper00039822
- abi-1: (RNAi) WBPaper00024614
- abtm-1: (RNAi) WBPaper00038292
- acn-1: (RNAi) WBPaper00006295
- adr-1: (allele) WB:WBVar00249700
- adsl-1: (RNAi) WBPaper00004402
- aff-1 (Cell fusion protein aff-1): (RNAi) WBPaper00006395; (RNAi) WBPaper00029363
- age-1: (allele) WBPaper00038523; (allele) WB:WBVar00088661
- ain-1: (RNAi) WBPaper00006395
- aldo-2: (RNAi) WBPaper00005654
- aph-2: (RNAi) WBPaper00005374
- arl-5: (RNAi) WBPaper00004651
- arp-11 (Actin-related protein 10): (RNAi) WBPaper00005654
- arx-4: (RNAi) WBPaper00029258
- arx-5: (RNAi) WBPaper00005654
- asd-2 (K Homology domain-containing protein;RNA-binding protein asd-2): (RNAi) WBPaper00006395; (RNAi) WBPaper00028984
- ast-1: (RNAi) WBPaper00029258
- atrn-1: (RNAi) WBPaper00025054
- atx-2 (Ataxin-2 homolog;Sm domain-containing protein): (RNAi) WBPaper00004612
- B0025.5 (DUF4044 domain-containing protein): (RNAi) WBPaper00006395
- B0025.8: (RNAi) WBPaper00006395
- B0207.6 (GPN-loop GTPase 2): (RNAi) WBPaper00005599
- bar-1: (RNAi) WBPaper00005654; (RNAi) WBPaper00006395
- bed-3: (RNAi) WBPaper00035599
- bltp-3B: (allele) WBPaper00040698
- bus-24: (RNAi) WBPaper00005654
- C03A7.2: (RNAi) WBPaper00006395
- C15A11.2: (RNAi) WBPaper00029258
- C26B9.3: (RNAi) WBPaper00006395
- C29F9.12: (RNAi) WBPaper00005654
- C36E6.2: (RNAi) WBPaper00006395
- C37H5.5: (RNAi) WBPaper00005599
- C39B10.1: (RNAi) WBPaper00005654; (RNAi) WBPaper00024497
- C41C4.16: (RNAi) WBPaper00005654
- C41C4.17 (ncRNA): (RNAi) WBPaper00005654
- C49A1.11: (allele) WBPaper00026796
- catp-3: (RNAi) WBPaper00025054
- cbp-2: (RNAi) WBPaper00024497
- ccb-1: (RNAi) WBPaper00006395
- cdk-8 (Cyclin-dependent kinase 8): (RNAi) WBPaper00042082
- ceh-20: (allele) WB:WBVar00000325; (RNAi) WBPaper00005654
- ceh-54: (allele) WB:WBVar00249296
- cha-1: (allele) WBPaper00032221
- cic-1: (RNAi) WBPaper00042082
- cki-1: (RNAi) WBPaper00025054
- clr-1: (RNAi) WBPaper00005654
- cnd-1: (RNAi) WBPaper00028984
- cogc-4: (RNAi) WBPaper00005654
- col-35: (RNAi) WBPaper00029258
- coq-1: (RNAi) WBPaper00006395
- csn-2: (RNAi) WBPaper00006395
- csnk-1 (Casein kinase I gamma): (RNAi) WBPaper00006395
- ctl-2: (allele) WBPaper00006515
- cyc-1: (RNAi) WBPaper00026635
- D1046.2: (RNAi) WBPaper00005599
- dab-1: (RNAi) WBPaper00006219
- daf-1: (allele) WB:WBVar00089676; (allele) WB:WBVar00242504
- daf-14: (allele) WB:WBVar00088567
- daf-2: (allele) WBPaper00038233
- daf-25: (allele) WB:WBVar00317244
- daf-4: (allele) WB:WBVar00088560
- daf-7: (allele) WB:WBVar00088559; (allele) WB:WBVar00088564; (allele) WB:WBVar00089682; 2 more
- daf-8: (allele) WB:WBVar00088573; (allele) WB:WBVar00242535
- dcn-1: (RNAi) WBPaper00029258
- dcr-1: (RNAi) WBPaper00006395
- dmd-5: (RNAi) WBPaper00006395
- dnj-8 (DnaJ homolog subfamily C member 16;Thioredoxin domain-containing protein): (RNAi) WBPaper00006395
- dpy-11: (RNAi) WBPaper00005654
- dpy-22 (Mediator of RNA polymerase II transcription subunit 12): (RNAi) WBPaper00006395; (RNAi) WBPaper00042082
- dpy-26: (RNAi) WBPaper00025054
- dpy-27: (RNAi) WBPaper00005654
- dpy-7: (RNAi) WBPaper00005654
- dpy-8: (RNAi) WBPaper00005654
- dre-1: (RNAi) WBPaper00024497
- dyrb-1: (allele) WB:WBVar00251494
- eat-3: (allele) WB:WBVar00000005
- ebp-1: (allele) WB:WBVar00250352
- eff-1: (RNAi) WBPaper00006395
- egl-13 (HMG box domain-containing protein;Transcription factor egl-13): (RNAi) WBPaper00006395
- egl-15: (allele) WB:WBVar00090178; (allele) WB:WBVar00090183; (allele) WB:WBVar00090255; 2 more
- egl-17: (allele) WBPaper00002741
- egl-19: (allele) WBPaper00031871; (allele) WB:WBVar00090446; (RNAi) WBPaper00005654
- egl-2: (allele) WB:WBVar00089679
- egl-20: (allele) WBPaper00002582
- egl-26 (Egg-laying defective protein 26): (RNAi) WBPaper00030762
- egl-27 (Egg-laying defective protein 27;GATA-type domain-containing protein): (RNAi) WBPaper00005654
- egl-3: (allele) WB:WBVar00089286; (allele) WB:WBVar00089614
- egl-30: (allele) WBPaper00006314; (allele) WBPaper00032082; (RNAi) WBPaper00006395; 1 more
- egl-38: (allele) WBPaper00023860
- egl-4: (allele) WBPaper00038421
- egl-43 (Zinc finger protein egl-43): (RNAi) WBPaper00005654
- egl-45: (RNAi) WBPaper00005654
- egl-5: (RNAi) WBPaper00006395
- egl-50: (allele) WB:WBVar00089951
- egl-8: (allele) WB:WBVar00145050
- egl-9: (allele) WBPaper00003860
- egli-1: (allele) WBPaper00058949; (RNAi) WBPaper00058949
- eif-4A3: (RNAi) WBPaper00005456
- elb-1: (RNAi) WBPaper00029258
- elo-2: (RNAi) WBPaper00031804
- elo-5: (RNAi) WBPaper00024532
- elp-1 (Echinoderm microtubule-associated protein-like elp-1;HELP domain-containing protein): (RNAi) WBPaper00034698
- elt-1: (RNAi) WBPaper00005654
- emb-4: (allele) WBPaper00028578; (RNAi) WBPaper00028578
- ent-1: (RNAi) WBPaper00024337
- ent-2: (RNAi) WBPaper00024337
- eor-2: (allele) WBPaper00057073
- etr-1 (RRM domain-containing protein): (RNAi) WBPaper00024497; (RNAi) WBPaper00029258
- exp-1: (allele) WB:WBVar00242455
- eya-1: (allele) WBPaper00026796
- F10C1.t2 (tRNA-Leu): (RNAi) WBPaper00006395
- F29B9.5: (RNAi) WBPaper00005337
- F31F4.1: (RNAi) WBPaper00005654
- F33H2.2: (RNAi) WBPaper00006395
- F34H10.1: (RNAi) WBPaper00005366
- F36A2.3: (RNAi) WBPaper00006395
- F37B12.1: (RNAi) WBPaper00005654
- F56C9.12 (ncRNA): (RNAi) WBPaper00024497
- fat-2: (RNAi) WBPaper00031804
- fat-6: (RNAi) WBPaper00031804
- fat-7: (RNAi) WBPaper00031804
- fkh-6: (RNAi) WBPaper00005654; (RNAi) WBPaper00005730
- flp-18: (allele) WB:WBVar00251114
- fnta-1: (RNAi) WBPaper00005654
- fox-1: (RNAi) WBPaper00004612
- frh-1: (RNAi) WBPaper00035867; (RNAi) WBPaper00028282
- ftt-2: (RNAi) WBPaper00029258
- fzr-1: (RNAi) WBPaper00025054
- gadr-4: (RNAi) WBPaper00005654
- gex-2: (allele) WBPaper00032090
- gex-3 (Membrane-associated protein gex-3): (allele) WBPaper00032090
- glb-12: (RNAi) WBPaper00005654
- gmd-2: (RNAi) WBPaper00006395
- goa-1: (RNAi) WBPaper00004402; (RNAi) WBPaper00006395
- gon-14: (RNAi) WBPaper00025054
- gon-4: (RNAi) WBPaper00006177
- gpa-12: (RNAi) WBPaper00006266
- gpb-1: (RNAi) WBPaper00029323
- grdn-1: (RNAi) WBPaper00005654
- gro-3: (allele) WB:WBVar00144874
- gsa-1: (RNAi) WBPaper00024497
- gsp-2: (RNAi) WBPaper00024497
- gsto-1: (RNAi) WBPaper00006395
- gtl-2: (allele) WB:WBVar00250456
- gtnt-39: (RNAi) WBPaper00029258
- H41C03.1: (RNAi) WBPaper00005654
- ham-1: (allele) WB:WBVar00090169
- ham-2: (allele) WB:WBVar00090133
- ham-3: (allele) WBPaper00049018; (allele) WB:WBVar00090233
- hbl-1: (RNAi) WBPaper00005654; (RNAi) WBPaper00025054; (RNAi) WBPaper00003392
- hda-2: (allele) WBPaper00035612
- hda-3: (allele) WB:WBVar00250368
- her-1: (allele) WB:WBVar00089681
- heri-1: (RNAi) WBPaper00005599; (RNAi) WBPaper00036429
- hil-1: (RNAi) WBPaper00005366
- him-4: (RNAi) WBPaper00005654; (RNAi) WBPaper00006395
- his-65: (RNAi) WBPaper00024497
- hlh-17 (Helix-loop-helix protein 17): (allele) WBPaper00039822; (RNAi) WBPaper00026651
- hlh-28: (RNAi) WBPaper00029063
- hlh-29 (BHLH domain-containing protein): (RNAi) WBPaper00029063
- hlh-31: (RNAi) WBPaper00026651
- hlh-32: (RNAi) WBPaper00026651
- hlh-8: (allele) WBPaper00051023; (RNAi) WBPaper00006395
- hop-1 (Presenilin hop-1): (RNAi) WBPaper00005903
- hpo-11: (RNAi) WBPaper00006395
- hst-2: (RNAi) WBPaper00005839
- ifa-3: (RNAi) WBPaper00024497
- ifb-1: (RNAi) WBPaper00006395
- ife-4: (allele) WB:WBVar00249714
- ile-2: (RNAi) WBPaper00024497
- imp-2: (RNAi) WBPaper00024460
- ipgm-1: (RNAi) WBPaper00006395
- ivph-3: (RNAi) WBPaper00025054
- kin-1: (RNAi) WBPaper00024497
- kle-2: (RNAi) WBPaper00006395
- krr-1: (RNAi) WBPaper00005599
- let-23: (allele) WBPaper00002811
- let-253: (allele) WB:WBVar00089091
- let-4: (allele) WBPaper00040698
- let-49: (RNAi) WBPaper00042082
- let-526: (RNAi) WBPaper00006395; (RNAi) WBPaper00026635
- let-60 (Ras protein let-60): (allele) WBPaper00002811
- let-7 (ncRNA): (allele) WBPaper00031590
- let-716: (RNAi) WBPaper00005599; (RNAi) WBPaper00036429
- lev-11: (RNAi) WBPaper00005168
- lin-12: (allele) WBPaper00031590; (RNAi) WBPaper00005654; (RNAi) WBPaper00006395
- lin-14: (RNAi) WBPaper00005654
- lin-2: (allele) WBPaper00002811
- lin-24: (allele) WB:WBVar00089511; (allele) WB:WBVar00089928
- lin-28: (RNAi) WBPaper00025054
- lin-29: (allele) WBPaper00031590; (RNAi) WBPaper00005654; (RNAi) WBPaper00027716
- lin-3: (allele) WBPaper00002811; (RNAi) WBPaper00024497; (RNAi) WBPaper00024876; 1 more
- lin-31 (Protein lin-31): (allele) WBPaper00026707
- lin-33: (allele) WB:WBVar00089916; (allele) WB:WBVar00089917
- lin-35: (RNAi) WBPaper00006395
- lin-39: (allele) WB:WBVar00089691; (RNAi) WBPaper00005654
- lin-40: (RNAi) WBPaper00005654; (RNAi) WBPaper00029258
- lin-41: (allele) WBPaper00031590
- lin-42: (RNAi) WBPaper00006395
- lin-45: (allele) WB:WBVar00248908
- lin-52: (RNAi) WBPaper00004651
- lin-59: (RNAi) WBPaper00006395; (RNAi) WBPaper00028984
- M03F4.6: (RNAi) WBPaper00005654
- mab-31: (RNAi) WBPaper00006395
- madd-2 (E3 ubiquitin-protein ligase TRIM9): (allele) WBPaper00038152
- mag-1: (RNAi) WBPaper00003933
- mat-3: (allele) WBPaper00024252
- mau-1: (allele) WB:WBVar00144858
- mau-2: (allele) WB:WBVar00241227
- mau-5: (allele) WB:WBVar00241232
- mdt-1.2: (RNAi) WBPaper00042082
- mdt-10: (RNAi) WBPaper00042082
- mdt-17: (RNAi) WBPaper00005654; (RNAi) WBPaper00042082
- mdt-28: (RNAi) WBPaper00042082
- mdt-4: (RNAi) WBPaper00005654
- mdt-8: (RNAi) WBPaper00042082
- metr-1: (allele) WBPaper00044854
- mig-1 (Frizzled-4): (allele) WB:WBVar00144303
- mig-10: (RNAi) WBPaper00006395
- mig-12: (allele) WB:WBVar00090239
- mig-14: (allele) WB:WBVar00089206
- mig-15: (allele) WBPaper00006110
- mig-2: (allele) WB:WBVar00241505
- mig-5 (Segment polarity protein dishevelled homolog mig-5): (RNAi) WBPaper00005654
- mir-8205: (allele) WB:WBVar00250889
- mlc-2: (RNAi) WBPaper00006395
- mlc-3: (RNAi) WBPaper00005654; (RNAi) WBPaper00006395
- mom-5: (RNAi) WBPaper00006395
- mpk-1: (allele) WB:WBVar00088295; (allele) WB:WBVar00088308
- mrp-6: (RNAi) WBPaper00005654
- mrps-23: (RNAi) WBPaper00004651
- mtm-3: (RNAi) WBPaper00006051
- mua-6: (allele) WB:WBVar00241535
- myrf-1: (RNAi) WBPaper00025054
- nasp-1: (RNAi) WBPaper00005599
- nath-10: (allele) WBPaper00040608
- nex-3: (RNAi) WBPaper00024497
- nfi-1: (allele) WB:WBVar00241194
- nhr-23: (RNAi) WBPaper00024497
- nhr-25: (RNAi) WBPaper00005654; (RNAi) WBPaper00024419
- nhr-49: (allele) WBPaper00066299
- nhr-67 (Nuclear hormone receptor family member nhr-67): (allele) WBPaper00039839
- nifk-1: (RNAi) WBPaper00005599
- nipi-3: (RNAi) WBPaper00025054
- nol-10: (RNAi) WBPaper00005599
- npp-2 (Nuclear pore complex protein Nup85): (RNAi) WBPaper00006395
- nssp-79 (DUF5354 domain-containing protein): (RNAi) WBPaper00005654
- nsy-4: (RNAi) WBPaper00025054
- oac-46: (RNAi) WBPaper00006395
- oac-54: (RNAi) WBPaper00006395
- pad-2: (RNAi) WBPaper00024260
- pat-2: (RNAi) WBPaper00005654; (RNAi) WBPaper00006281
- pax-3: (RNAi) WBPaper00025054
- pbs-6: (RNAi) WBPaper00005654
- pdk-1: (allele) WBPaper00003568
- pen-2: (RNAi) WBPaper00005374
- pes-8: (RNAi) WBPaper00005654
- ppfr-4: (RNAi) WBPaper00005456
- pph-4.1: (RNAi) WBPaper00005456
- pph-4.2: (RNAi) WBPaper00005456
- prp-40: (RNAi) WBPaper00004651
- pry-1: (RNAi) WBPaper00029258
- ptc-1: (RNAi) WBPaper00006395
- puf-12: (RNAi) WBPaper00005599
- pxn-1: (allele) WBPaper00037647
- R08F11.1: (RNAi) WBPaper00006395
- rack-1: (RNAi) WBPaper00005654
- rbm-25: (RNAi) WBPaper00006395
- rbm-34: (RNAi) WBPaper00036244
- ref-2: (allele) WBPaper00059400; (RNAi) WBPaper00005355; (RNAi) WBPaper00006395
- rege-1: (RNAi) WBPaper00006395
- repo-1: (RNAi) WBPaper00036244
- rfl-1: (RNAi) WBPaper00005337
- rhgf-1: (RNAi) WBPaper00006266
- rho-1: (RNAi) WBPaper00032195
- rib-1: (allele) WBPaper00029050
- rib-2: (allele) WBPaper00005733
- rml-4: (RNAi) WBPaper00024497; (RNAi) WBPaper00029258
- rnp-2: (allele) WBPaper00054464
- rnp-6: (RNAi) WBPaper00028984
- rol-6: (RNAi) WBPaper00005654
- rpa-2: (RNAi) WBPaper00005599
- sart-3: (RNAi) WBPaper00005599
- sbp-1 (Processed sterol regulatory element binding protein sbp-1): (RNAi) WBPaper00024532
- scpl-1: (RNAi) WBPaper00005654; (RNAi) WBPaper00025169
- sdc-2: (allele) WB:WBVar00275304
- sdha-2: (RNAi) WBPaper00006395
- sdz-24: (RNAi) WBPaper00024497; (RNAi) WBPaper00029258
- sec-10: (RNAi) WBPaper00005654
- sel-10: (allele) WB:WBVar00089942
- sel-12: (allele) WB:WBVar00000213; (allele) WB:WBVar00000219
- sem-2: (allele) WB:WBVar00090136
- sem-3: (allele) WB:WBVar00090234
- sem-4: (allele) WB:WBVar00090149; (RNAi) WBPaper00006395; (RNAi) WBPaper00029258
- sem-5: (allele) WB:WBVar00090377
- set-2: (allele) WBPaper00035612
- sex-1: (allele) WBPaper00030931
- sgk-1: (RNAi) WBPaper00024497; (RNAi) WBPaper00013413
- skp-1: (RNAi) WBPaper00005345
- skr-2: (RNAi) WBPaper00005599
- sma-1: (RNAi) WBPaper00006395
- smk-1: (RNAi) WBPaper00005654
- snfc-5: (RNAi) WBPaper00005654
- snrp-200: (RNAi) WBPaper00029258
- snrp-27 (U4/U6.U5 small nuclear ribonucleoprotein 27 kDa protein): (RNAi) WBPaper00006395
- snrp-40.2 (WD_REPEATS_REGION domain-containing protein): (RNAi) WBPaper00004651; (RNAi) WBPaper00036429
- snx-1: (allele) WB:WBVar00249873
- snx-3: (allele) WB:WBVar00250577
- sod-1: (RNAi) WBPaper00006232
- sop-2: (RNAi) WBPaper00025054
- sos-1: (RNAi) WBPaper00024614
- sox-2: (RNAi) WBPaper00005654
- spd-1: (RNAi) WBPaper00005654
- spp-3: (RNAi) WBPaper00041167
- sptf-3: (allele) WBPaper00040151
- sqv-2: (RNAi) WBPaper00026630
- srf-4: (allele) WB:WBVar00054522
- srf-8: (allele) WB:WBVar00142871
- srf-9: (allele) WB:WBVar00142844
- srrt-1 (Serrate RNA effector molecule homolog): (RNAi) WBPaper00006395
- ssb-1: (RNAi) WBPaper00005599
- subs-4: (RNAi) WBPaper00024497; (RNAi) WBPaper00029258
- sup-17: (allele) WB:WBVar00089416; (allele) WB:WBVar00090080
- sups-1: (RNAi) WBPaper00005654
- sur-2: (allele) WB:WBVar00088298; (allele) WB:WBVar00088301; (allele) WB:WBVar00088309; 4 more
- sur-6: (RNAi) WBPaper00006395
- syd-9: (RNAi) WBPaper00024497; (RNAi) WBPaper00029258
- T01B7.5: (RNAi) WBPaper00005599
- T08B2.11: (RNAi) WBPaper00005654
- T27C4.7: (RNAi) WBPaper00029258
- tfg-1: (RNAi) WBPaper00024497
- tni-1: (RNAi) WBPaper00006395
- toc-1: (RNAi) WBPaper00006395
- tra-2: (allele) WB:WBVar00143737; (allele) WB:WBVar00144374
- tra-4: (RNAi) WBPaper00006395
- trcs-1: (RNAi) WBPaper00025054
- trpp-8: (RNAi) WBPaper00028984
- ttbk-3: (allele) WBPaper00049337
- twk-18: (allele) WBPaper00002305
- txdc-9: (RNAi) WBPaper00005654
- uba-2: (RNAi) WBPaper00004402; (RNAi) WBPaper00005337
- ubc-9: (RNAi) WBPaper00005337
- ula-1: (RNAi) WBPaper00005337
- ulp-4: (RNAi) WBPaper00005654
- unc-101: (allele) WB:WBVar00088529
- unc-103: (allele) WB:WBVar00144136
- unc-112: (allele) WB:WBVar00241329
- unc-114: (allele) WB:WBVar00604116
- unc-119: (allele) WB:WBVar00144850
- unc-15: (allele) WB:WBVar00142948; (RNAi) WBPaper00004402; (RNAi) WBPaper00029258
- unc-23: (allele) WB:WBVar00142919; (allele) WB:WBVar00143119
- unc-31: (allele) WB:WBVar00143006
- unc-38: (allele) WB:WBVar00143072
- unc-39: (RNAi) WBPaper00025054
- unc-40: (allele) WB:WBVar00143078; (RNAi) WBPaper00006395; (RNAi) WBPaper00028984
- unc-43: (allele) WBPaper00002305
- unc-45: (allele) WB:WBVar00143087
- unc-47: (RNAi) WBPaper00005654
- unc-51: (allele) WB:WBVar00143154
- unc-52: (allele) WB:WBVar00143214
- unc-53: (allele) WB:WBVar00143183
- unc-54: (allele) WBPaper00049692; (allele) WB:WBVar00143024
- unc-59: (allele) WB:WBVar00250889; (allele) WB:WBVar00250900; (RNAi) WBPaper00025054; 1 more
- unc-60: (allele) WB:WBVar00143431
- unc-61: (RNAi) WBPaper00004453
- unc-62: (RNAi) WBPaper00005654; (RNAi) WBPaper00024497
- unc-65: (allele) WB:WBVar00143138
- unc-70: (allele) WB:WBVar00089994
- unc-73: (allele) WB:WBVar00054092; (allele) WB:WBVar00095020; (RNAi) WBPaper00004402; 2 more
- unc-78: (RNAi) WBPaper00005654
- unc-83: (allele) WB:WBVar00143983
- unc-85: (allele) WBPaper00031891
- unc-86: (allele) WB:WBVar00089808; (allele) WB:WBVar00143991; (allele) WB:WBVar00144058; 2 more
- unc-87: (allele) WB:WBVar00143839
- unc-93: (allele) WB:WBVar00144047
- unc-95: (allele) WB:WBVar00248845; (RNAi) WBPaper00028984
- unc-96: (allele) WB:WBVar00248853
- unc-98 (Zinc finger protein unc-98): (allele) WB:WBVar00248848
- vab-23 (C4H2-type domain-containing protein): (RNAi) WBPaper00005654; (RNAi) WBPaper00006395
- vab-9: (allele) WB:WBVar00144274
- vgln-1: (RNAi) WBPaper00029258
- vit-3: (RNAi) WBPaper00006232
- vit-4: (RNAi) WBPaper00006232
- vit-5: (RNAi) WBPaper00006232
- vps-35: (allele) WB:WBVar00145204
- wapl-1 (WAPL domain-containing protein;Wings apart-like protein homolog 1): (RNAi) WBPaper00006395
- wdr-23: (RNAi) WBPaper00006395
- wnk-1: (RNAi) WBPaper00006395
- wrn-1: (RNAi) WBPaper00024206
- wve-1 (WH2 domain-containing protein;Wiskott-Aldrich syndrome protein family member): (RNAi) WBPaper00006395
- Y39A1A.22: (RNAi) WBPaper00025054
- Y41D4B.11: (RNAi) WBPaper00005654
- Y46G5A.t1: (RNAi) WBPaper00029258
- Y47G6A.15: (RNAi) WBPaper00006395
- Y51H7C.41: (RNAi) WBPaper00005654
- Y55D5A.1: (RNAi) WBPaper00028984
- Y57E12AL.1: (RNAi) WBPaper00005654
- Y59A8B.44: (allele) WB:WBVar00250352
- Y59A8B.45: (allele) WB:WBVar00250352
- Y59A8B.46: (allele) WB:WBVar00250352
- Y62F5A.11: (RNAi) WBPaper00042082
- Y62F5A.12: (RNAi) WBPaper00042082
- Y80D3A.22: (allele) WBPaper00028578
- ZK1127.5: (RNAi) WBPaper00005599; (RNAi) WBPaper00036429
- ZK262.8 (uncharacterized protein): (RNAi) WBPaper00006395
- ZK262.9: (RNAi) WBPaper00006395
- ZK546.18: (RNAi) WBPaper00005654
- ZK546.19 (uncharacterized protein): (RNAi) WBPaper00005654
- ZK688.9: (RNAi) WBPaper00005456
- zyg-1: (allele) WB:WBVar00000348
- zyg-11: (allele) WBPaper00035612
- zyg-12: (RNAi) WBPaper00005654
- zyg-9: (RNAi) WBPaper00005654
